Set: GOBP_MYELOID_CELL_APOPTOTIC_PROCESS
Species: Homo sapiens
Database: MSigDB 2026.2.Hs, GO biological process
Description: myeloid cell apoptotic process
Exact source: GO:0033028

Members (26):
ADAM17 ADIPOQ ANXA1 APOH BAP1 CCL5 CCR5 CDKN2A CTSL EPO FCAR GHSR HCAR2 IL6 IRF3 IRF7 MAEA MEF2C MIF MIRLET7B NOD2 PIK3CB PIK3CD PLEKHO2 SELENOS
SIRT1
